sodium ion transmembrane transport
Xenopus tropicalis, Gene Ontology annotations

A process in which a sodium ion is transported from one side of a membrane to the other by means of some agent such as a transporter or pore.

Identifier: GO:0035725
Synonyms: sodium ion membrane transport
Parent terms: is a sodium ion transport; is a monoatomic cation transmembrane transport
Child terms with annotated genes: sodium ion export across plasma membrane (9); sodium ion import across plasma membrane (10)
Aspect: biological process
Evidence codes: IBA biological aspect of ancestor; IEA electronic annotation

Genes annotated directly (4):
- scnn1a (sodium channel, non voltage gated 1 alpha subunit): acts upstream of or within, IEA | involved in, IBA
- scnn1b (sodium channel, non voltage gated 1 beta subunit): acts upstream of or within, IEA | involved in, IBA
- scnn1g (sodium channel, non voltage gated 1 gamma subunit): acts upstream of or within, IEA | involved in, IBA
- nalcn (sodium leak channel, non selective): acts upstream of or within, IEA

Genes annotated directly: involved in, IBA (49):
- slc6a12 (solute carrier family 6 (neurotransmitter transporter), member 12)
- lyl1 (lymphoblastic leukemia associated hematopoiesis regulator 1)
- slc12a3l (solute carrier family 12 member 3 like)
- hcn1 (hyperpolarization activated cyclic nucleotide gated potassium channel 1)
- hcn2 (hyperpolarization activated cyclic nucleotide gated potassium channel 2)
- slc12a3 (solute carrier family 12 member 3)
- slc6a3 (solute carrier family 6 (neurotransmitter transporter), member 3)
- scnn1gl (amiloride-sensitive sodium channel subunit gamma-like (LOC101734161))
- slc6a4 (solute carrier family 6 (neurotransmitter transporter), member 4)
- LOC101731449 (amiloride-sensitive sodium channel subunit gamma-2-like)
- XB5944457
- scn8a (sodium channel, voltage gated, type VIII alpha subunit)
- hcn4 (hyperpolarization activated cyclic nucleotide gated potassium channel 4)
- slc6a8l (solute carrier family 6 (neurotransmitter transporter), member 8 like)
- asic5 (acid sensing ion channel subunit family member 5)
- slc6a2 (solute carrier family 6 member 2)
- slc12a1 (solute carrier family 12 member 1)
- slc8a2 (solute carrier family 8 member A2)
- slc16a1-like (solute carrier family 6 (neurotransmitter transporter), member 1-like)
- LOC100487899 (sodium/calcium exchanger 1)
- slc6a11 (solute carrier family 6 member 11)
- slc6a16 (solute carrier family 6 member 16)
- LOC116411522 (acid-sensing ion channel 1C-like)
- asic4 (acid sensing ion channel subunit family member 4)
- slc6a15 (solute carrier family 6 (neutral amino acid transporter), member 15)
- slc12a2 (solute carrier family 12 member 2)
- scn3a (sodium channel, voltage gated, type III alpha subunit)
- scn1b (sodium channel, voltage gated, type I beta subunit)
- slc6a7l (solute carrier family 6 member 7 like)
- slc6a8 (solute carrier family 6 member 8)
- slc6a14.2 (solute carrier family 6 member 14, gene 2)
- slc8a3 (solute carrier family 8 (sodium/calcium exchanger), member 3)
- scnn1d (sodium channel, non voltage gated 1 delta subunit)
- scn4a (sodium channel, voltage gated, type IV alpha subunit)
- slc6a9 (solute carrier family 6 member 9)
- slc6a20 (solute carrier family 6 (proline IMINO transporter), member 20)
- asic1 (acid sensing ion channel subunit 1)
- slc6a19 (solute carrier family 6 (neutral amino acid transporter), member 19)
- slc6a17 (solute carrier family 6 member 17)
- scn1a (sodium channel, voltage gated, type I alpha subunit)
- slc6a6 (solute carrier family 6 member 6)
- slc6a5 (solute carrier family 6 member 5)
- scn3b (sodium channel, voltage gated, type III beta subunit)
- slc8a1 (solute carrier family 8 (sodium/calcium exchanger), member 1)
- LOC100497753 (amiloride-sensitive sodium channel subunit alpha)
- slc6a14 (solute carrier family 6 member 14, gene 1)
- scn2a (sodium channel, voltage gated, type II alpha subunit)
- slc6a7 (solute carrier family 6 member 7)
- scn5a (sodium channel, voltage gated, type V alpha subunit)

Further genes annotated to more specific terms (18):
- atp12al (ATPase, H+/k+ transporting, nongastric, alpha polypeptide like)
- atp1a1 (ATPase Na+/K+ transporting subunit alpha 1)
- atp1a2 (ATPase, Na+/K+ transporting, alpha 2 polypeptide)
- atp1a3 (ATPase, Na+/K+ transporting, alpha 3 polypeptide)
- atp1b1 (ATPase Na+/K+ transporting subunit beta 1)
- atp1b2 (ATPase, Na+/K+ transporting, beta 2 polypeptide)
- atp1b3 (ATPase Na+/K+ transporting subunit beta 3)
- atp4a (ATPase H+/K+ transporting subunit alpha)
- atp4b (ATPase H+/K+ transporting subunit beta)
- slc9a1 (solute carrier family 9 member 1)
- slc9a2 (solute carrier family 9 member A2)
- slc9a2l (solute carrier family 9 member A2 like)
- slc9a3 (solute carrier family 9 member A3)
- slc9a4 (solute carrier family 9 member A4)
- slc9a5 (solute carrier family 9 member A5)
- slc9a6 (solute carrier family 9, subfamily A (NHE6, cation proton antiporter 6), member 6)
- slc9a7 (solute carrier family 9 member A7)
- slc9a9 (solute carrier family 9, subfamily A (NHE9, cation proton antiporter 9), member 9)
